GO term: perineuronal net
Species: Bos taurus
Database: Gene Ontology annotations
Description: A dense extracellular matrix (ECM) that forms around many neuronal cell bodies and dendrites late in development and is responsible for synaptic stabilization in the adult brain.
Identifier: GO:0072534
Synonyms: PNN
Parent terms: is a perisynaptic extracellular matrix
Aspect: cellular component
Evidence codes: IBA biological aspect of ancestor; IEA electronic annotation

Genes annotated directly (2):
- HAPLN4 (hyaluronan and proteoglycan link protein 4): is active in, IBA | located in, IEA
- TNR (tenascin R): located in, IEA

Genes annotated directly: is active in, IBA (5):
- VCAN (versican)
- ACAN (aggrecan)
- BCAN (brevican)
- NCAN (neurocan)
- HAPLN1 (hyaluronan and proteoglycan link protein 1)
